Organism: Mus musculus
Source: Enrichr library MGI Mammalian Phenotype Level 4 2024
Set type: genes associated with a phenotype
Resource: http://www.informatics.jax.org/

Genes (51):
- Abca1 (ATP-binding cassette, sub-family A member 1)
- Abcg5 (ATP binding cassette subfamily G member 5)
- Acadm (acyl-Coenzyme A dehydrogenase, medium chain)
- Acadvl (acyl-Coenzyme A dehydrogenase, very long chain)
- Acan (aggrecan)
- Alpk3 (alpha-kinase 3)
- Cav3 (caveolin 3)
- Chd2 (chromodomain helicase DNA binding protein 2)
- Csrp3 (cysteine and glycine-rich protein 3)
- Des (desmin)
- Dmd (dystrophin, muscular dystrophy)
- Dsg2 (desmoglein 2)
- Dtna (dystrobrevin alpha)
- Ecsit (ECSIT signalling integrator)
- Gaa (glucosidase, alpha, acid)
- Gla (galactosidase, alpha)
- Hadhb (hydroxyacyl-CoA dehydrogenase trifunctional multienzyme complex subunit beta)
- Hey2 (hairy/enhancer-of-split related with YRPW motif 2)
- Irx4 (Iroquois homeobox 4)
- Klf15 (Kruppel-like transcription factor 15)
- Lama4 (laminin, alpha 4)
- Lamp2 (lysosomal-associated membrane protein 2)
- Ltbp4 (latent transforming growth factor beta binding protein 4)
- Med30 (mediator complex subunit 30)
- mt-Co1 (cytochrome c oxidase I, mitochondrial)
- Mybpc3 (myosin binding protein C, cardiac)
- Myh6 (myosin, heavy polypeptide 6, cardiac muscle, alpha)
- Myo6 (myosin VI)
- Myoz2 (myozenin 2)
- Nkx2-5 (NK2 homeobox 5)
- Odad2 (outer dynein arm docking complex subunit 2)
- Pold1 (polymerase (DNA directed), delta 1, catalytic subunit)
- Ppara (peroxisome proliferator activated receptor alpha)
- Ppp1r13l (protein phosphatase 1, regulatory subunit 13 like)
- Rbpms (RNA binding protein gene with multiple splicing)
- Rfx3 (regulatory factor X, 3 (influences HLA class II expression))
- Rreb1 (ras responsive element binding protein 1)
- Ryr2 (ryanodine receptor 2, cardiac)
- Sgca (sarcoglycan, alpha (dystrophin-associated glycoprotein))
- Sgcb (sarcoglycan, beta (dystrophin-associated glycoprotein))
- Sgcd (sarcoglycan, delta (dystrophin-associated glycoprotein))
- Sirt7 (sirtuin 7)
- Synm (synemin, intermediate filament protein)
- THUMPD3-AS1
- Tnnc1 (troponin C, cardiac/slow skeletal)
- Trex1 (three prime repair exonuclease 1)
- Trim37 (tripartite motif-containing 37)
- Uvrag (UV radiation resistance associated gene)
- Wars2 (tryptophanyl tRNA synthetase 2 (mitochondrial))
- Xirp1 (xin actin-binding repeat containing 1)
- Zdhhc16 (zinc finger, DHHC domain containing 16)

Gene set: Cardiomyopathy MP:0005330
